Organism: Homo sapiens
Source: miEAA, GO Annotations indirect mature

microRNAs (4):
- hsa-miR-20a-5p
- hsa-miR-26b-5p
- hsa-miR-335-5p
- hsa-miR-92a-3p

microRNA set: methanethiol oxidase activity (GO:0018549)
